Organism: Mus musculus
Source: miEAA, NPInter mature

microRNAs (33):
mmu-miR-467e-3p mmu-miR-539-3p mmu-miR-500-3p mmu-miR-181b-5p mmu-miR-181a-5p mmu-miR-466l-3p mmu-miR-1960 mmu-miR-467a-3p mmu-miR-382-3p mmu-miR-669f-3p mmu-miR-292a-3p mmu-miR-181d-5p mmu-miR-152-3p mmu-miR-669m-3p mmu-miR-455-3p mmu-miR-467b-3p mmu-miR-467d-3p mmu-miR-148b-3p mmu-miR-325-3p mmu-miR-29a-3p mmu-miR-290a-3p mmu-miR-148a-3p mmu-miR-467f mmu-miR-582-3p mmu-miR-181c-5p
mmu-miR-463-3p mmu-miR-381-3p mmu-miR-22-3p mmu-miR-183-3p mmu-miR-871-5p mmu-miR-7a-1-3p mmu-miR-693-3p mmu-miR-501-3p

microRNA set: Kbtbd2
